Organism: Homo sapiens
Source: Harmonizome
Protein domains predicted for gene products based on sequence similarity to known domain signatures

DNA-directed RNA polymerase III subunit RPC4: POLR3D
Small GTPase superfamily, mitochondrial Rho: RHOT1, RHOT2
Dishevelled protein domain: DVL1, DVL2, DVL3
Coiled-coil domain-containing protein 71/71L: CCDC71, CCDC71L
DNA mismatch repair protein MutS, connector domain: MSH2, MSH3, MSH4, MSH6
Steroid receptor RNA activator-protein/coat protein complex II, Sec31: SRA1
Aurora kinase A and ninein interacting protein: AUNIP
Transient receptor potential cation channel subfamily V member 5: TRPV5
Ubiquitin conjugation factor E4, core: UBE4A, UBE4B
Unconventional myosin-IXa: MYO9A
Queuine tRNA-ribosyltransferase subunit QTRTD1: QTRT2
Hypoxia-inducible factor 1-alpha inhibitor: HIF1AN
Glycerol-3-phosphate dehydrogenase, NAD-dependent: GPD1, GPD1L
Soluble liver antigen/liver pancreas antigen: SEPSECS
HAUS augmin-like complex subunit 2: HAUS2
5'-Nucleotidase, C-terminal: NT5E
Muskelin, N-terminal: MKLN1
Mitochondrial 28S ribosomal protein S31: MRPS31
Endothelial protein C receptor: PROCR
TRIC channel: TMEM38A, TMEM38B
SWI/SNF complex subunit BAF57: SMARCE1
Potassium channel, voltage dependent, KCNQ, C-terminal: KCNQ1, KCNQ2, KCNQ3, KCNQ4, KCNQ5
Aldose 1-epimerase, conserved site: GALM
Beta-sarcoglycan: SGCB
Coiled-coil domain containing protein 32: CCDC32
Centromere protein Cenp-K: CENPK
Heme A synthase, type 2: COX15
Actin-related protein 5: ACTR5
Insulin-like growth factor-binding protein 4: IGFBP4
Interleukin-15: IL15

Collection: InterPro Predicted Protein Domain Annotations
